# SETDB1

Organism: Homo sapiens
Source: Harmonizome dataset Hub Proteins Protein-Protein Interactions
Set type: hub protein
Association: protein-hub protein associations from aggregated protein-protein interaction data
Measurement: association by data aggregation

SET domain, bifurcated 1. This gene encodes a histone methyltransferase which regulates histone methylation, gene silencing, and transcriptional repression. This gene has been identified as a target for treatment in Huntington Disease, given that gene silencing and transcription dysfunction likely play a role in the disease pathogenesis. Alternatively spliced transcript variants of this gene have been described.[provided by RefSeq, Jun 2011] (NCBI Entrez Gene Database, 9869)

Genes (114):
AIFM1, AKT1, AKT2, APC, APLP1, ASAH1, ATF7IP, ATF7IP2, BAG6, BARD1, BHLHE40, BRIX1, BTBD2, CBX5, CBX8, CCDC106, CDK2, CDK4, CDYL, CFAP68, CHAF1A, CHAF1B, CLSTN1, CRELD1, CSNK2A1,
DAP, DLEU1, DNMT3A, DNMT3B, ECSIT, ERG, ERH, ESCO2, FLYWCH1, GIPC2, GPS2, GSTO1, GUSBP1, H3-4, H3C1, H3C15, H4C16, HDAC1, HDAC2, HMOX2, HSPB3, KDM1A, LRIF1, MAD2L1BP, MBD1,
MOB4, MRPL44, NCOA3, NIPSNAP3A, NLK, OLFML3, ORAI2, PABPC4, PAFAH1B3, PCDHA4, PCNA, PGAM5, PHF10, PIAS1, PIAS4, PLEKHA4, POLA2, POU5F1, PPA1, PPARG, PPP1R8, PRKRA, PSMD11, PTPRS, QTRT1,
RASGRF2, RIF1, RNF10, RNF2, S100A10, SAT1, SERPINB9, SIN3A, SIN3B, SKIL, SLC38A3, SMPD3, SNIP1, SUFU, SULT1E1, SUMO2, SUZ12, TARDBP, TAT, TCERG1, THAP8, TK1, TOB1, TOLLIP, TPI1,
TRBV2, TRDMT1, TRIB3, TRIM16, TRIM28, TSC22D1, TTR, TXNDC9, UBE2I, ULK2, USP11, VIM, ZFP64, ZNF24

Link: http://www.ncbi.nlm.nih.gov/gene/9869
